Organism: Caenorhabditis elegans
Source: WormBase anatomy annotations

Genes expressed here (6):
- hcp-3 (Histone H3-like centromeric protein hcp-3): uncertain, WBPaper00005281
- ten-1 (EGF-like domain-containing protein;Teneurin-1;Tox-GHH domain-containing protein): WBPaper00025239
- pes-1 (Forkhead box protein pes-1): WBPaper00040986; WBPaper00001926
- hlh-2 (Helix-loop-helix protein hlh-2): WBPaper00002826
- elt-6 (Transcription factor elt-6): WBPaper00004833
- egl-18 (Putative transcription factor egl-18): WBPaper00004833

Genes expressed here: WBPaper00040986 (29):
aptf-4, attf-2, B0310.2, ceh-36, ceh-43, die-1, dpl-1, egl-27, F16B12.6, fkh-4, gadr-1, glp-1, hmg-1.2, hnd-1, isw-1, lin-13, lsy-27, mep-1, mml-1, moe-3, nfyb-1, sdc-2, sea-1, sma-9, sup-37,
swsn-7, T22C8.3, tbx-11, ZK185.1

Structure: ABprpapa
embryonic cell
Identifier: WBbt:0006259
Parent terms: is a embryonic cell
